Set: PMC6501765 F2
Species: Homo sapiens
Database: Enrichr library PFOCR Pathways 2023
Study: PMC6501765
Set type: genes read from a pathway figure of a published paper
Resource: https://pfocr.wikipathways.org/

Genes (27):
AGT, BDKRB1, CALCA, CGA, FSHR, GHRH, GHRL, GIPR, LPA, MLN, NMBR, NPB, NTS, PMCH, PRSS1, PTH, PTH2, SCT, SCTR, SSTR5, TACR2, TRA, TRH, TRY10, TSHR,
VIP, VIPR2
